Relations of Homo sapiens LINC00597 in MSigDB transcription factor motif sets, through Pathway Commons

LINC00597 has its expression controlled by ETS2; FOXO4; HNF4A; HSF1; LEF1.